positive regulation of DNA damage response, signal transduction by p53 class mediator
Mus musculus, Gene Ontology annotations

Any process that activates, maintains or increases the rate of the cascade of processes induced by the cell cycle regulator phosphoprotein p53, or an equivalent protein, in response to the detection of DNA damage.

Identifier: GO:0043517
Synonyms: positive regulation of p53 induced by DNA damage response; up regulation of DNA damage response, signal transduction by p53 class mediator; up-regulation of DNA damage response, signal transduction by p53 class mediator; upregulation of DNA damage response, signal transduction by p53 class mediator
Parent terms: is a regulation of DNA damage response, signal transduction by p53 class mediator; is a positive regulation of signal transduction by p53 class mediator
Regulates: positively regulates DNA damage response, signal transduction by p53 class mediator
Aspect: biological process
Evidence codes: IDA direct assay; IEA electronic annotation; IMP mutant phenotype; ISO sequence orthology; ISS sequence or structural similarity

Genes annotated directly (14):
- Znhit1 (zinc finger, HIT domain containing 1): involved in, ISS; IEA; ISO
- Atr (ataxia telangiectasia and Rad3 related): involved in, ISO
- Spred2 (sprouty-related EVH1 domain containing 2): involved in, IDA (has input Trp53) PMID:20736167
- Cdkn2a (cyclin dependent kinase inhibitor 2A): involved in, IDA PMID:9878046; ISO
- Zfp385a (zinc finger protein 385A): involved in, ISS; ISO
- Ankrd1 (ankyrin repeat domain 1): involved in, IEA; ISO
- Spred1 (sprouty protein with EVH-1 domain 1, related sequence): involved in, IDA (has input Trp53) PMID:20736167
- Hic1 (hypermethylated in cancer 1): involved in, IMP PMID:16269335
- Pla2r1 (phospholipase A2 receptor 1): involved in, ISS; IEA; ISO
- Ing4 (inhibitor of growth family, member 4): involved in, IEA; ISO
- Pmaip1 (phorbol-12-myristate-13-acetate-induced protein 1): involved in, IMP PMID:14500851; ISO
- Atm (ataxia telangiectasia mutated): involved in, IEA; ISO
- Ddx5 (DEAD box helicase 5): involved in, ISS; ISO
- Eef1e1 (eukaryotic translation elongation factor 1 epsilon 1): acts upstream of or within, IMP PMID:15680327 | involved in, IMP PMID:15680327; IEA
